# asparagine catabolic process (GO:0006530)

Organism: Saccharomyces cerevisiae
Source: YeastEnrichr library GO Biological Process 2018
Set type: genes annotated to a Gene Ontology biological process

Genes (9):
ASP1 ASP3-1 ASP3-2 ASP3-3 ASP3-4 MBP1 SWI4 SWI6 XBP1
